# PLAT

Organism: Homo sapiens
Source: miEAA, NPInter mature

microRNAs (10):
hsa-miR-1182 hsa-miR-491-3p hsa-miR-324-3p hsa-miR-3140-3p hsa-miR-4271 hsa-miR-4270 hsa-miR-3153 hsa-miR-1913 hsa-miR-2110 hsa-miR-1237-3p
